# positive regulation of cell migration

Organism: Homo sapiens
Source: Harmonizome dataset GO Biological Process Annotations 2023
Set type: biological process
Association: gene-biological process associations from curated gene annotations
Measurement: association by literature curation

Any process that activates or increases the frequency, rate or extent of cell migration. (Gene Ontology, GO_0030335)

Genes (273):
ACTG1, ACTN4, ACVR1, ACVR1B, ADAM10, ADAM17, ADAM9, ADRA2A, AGO2, AIF1, AKT2, ANGPTL3, APC, APELA, ARHGEF2, ARHGEF39, ARHGEF7, ATM, BCAR1, BMP2, BMPR2, C1QBP, CAPN7, CARMIL1, CARMIL2,
CASS4, CAV1, CBLL1, CCAR1, CCL11, CCL24, CCL26, CCL3, CCL5, CCL7, CCN4, CCNA2, CCR1, CCR2, CD151, CDC42, CDH13, CDH5, CEACAM6, CEMIP, CEP43, CGA, CIB1, CLASP1, CLASP2,
CLDN1, CLDN3, CLDN4, CLEC7A, CNTN1, COL1A1, CPNE3, CRIPTO, CRKL, CSF1, CSF1R, CTSH, CXCL12, CXCL16, CXCR4, DAAM2, DAB2, DAB2IP, DDR2, DDRGK1, DMTN, DOCK1, DOCK5, DRD1, EDN1,
EGF, EGFR, ELP3, ELP5, ELP6, ENPP2, EPHA1, EPHA2, EPHA4, EPHB2, F10, F2R, F2RL1, F7, FAM107A, FAM110C, FAM89B, FBXO5, FER, FERMT1, FERMT2, FERMT3, FGF1, FGF10, FGR,
FLT1, FLT4, FN1, FSHB, FZD4, GAB1, GCNT2, GLIPR2, GPER1, GPNMB, GRB7, GRN, HAS2, HBEGF, HDAC6, HGF, HIF1A, HRAS, HSPA5, HYAL1, IFNG, IGF1, IGF1R, IL1B, IL4,
INS, INSL3, INSR, ITGA6, ITGAX, ITGB1, KDR, KIF20B, KIT, LAMB1, LAMC2, LEF1, LGR6, LRRC15, MADCAM1, MAP4K4, MAZ, MDK, MGAT5, MIA3, MIEN1, MMP14, MMP7, MTOR, MYADM,
MYLK, MYO1C, MYOC, NCKAP1L, NEDD9, NELL1, NIPBL, NOTCH1, NSMF, NTF3, NTRK3, NUMB, PAK1, PDCD10, PDGFA, PDGFB, PDGFC, PDGFD, PDGFRA, PDGFRB, PDPN, PECAM1, PFN1, PIK3CD, PIK3R3,
PLAA, PLAU, PLCG1, PLCG2, PLET1, PODXL, PPM1F, PPP3CA, PRKCA, PRKCE, PTK2, PTK2B, PTPRC, RAB11A, RAB25, RACK1, RAPGEF2, RDX, RET, RHOC, RHOD, RIPOR1, ROCK2, ROR2, RREB1,
RTN4, RUFY3, S100A11, SACK1H, SDCBP, SEMA3A, SEMA3B, SEMA3C, SEMA3D, SEMA3E, SEMA3F, SEMA3G, SEMA4A, SEMA4B, SEMA4C, SEMA4D, SEMA4F, SEMA4G, SEMA5A, SEMA5B, SEMA6A, SEMA6B, SEMA6C, SEMA6D, SEMA7A,
SERPINB3, SH3RF2, SHTN1, SMIM22, SMO, SMURF2, SNAI1, SNAI2, SOD2, SOX9, SPAG9, SPHK1, SPRY2, SRC, SRGAP2C, STAT3, STX4, SUN2, SYDE1, SYNE2, TCAF2, TGFB1, TGFB2, TGFBR1, THBS1,
TIAM1, TJP1, TMSB15A, TNFRSF18, TNFSF18, TRADD, TRIM32, TRIP6, TWIST1, TWIST2, UBE2I, VEGFA, VIL1, VSIR, VTN, WASHC1, WNT5B, XBP1, ZNF268, ZNF304, ZNF609, ZNF703, ZP3

Link: http://amigo.geneontology.org/amigo/term/GO_0030335
